ARIH2 (Homo sapiens): relations recorded in curated interaction databases

ARIH2 interacts with ACTL6A (BioGRID) [PMID 31253590]; AFAP1L2 (BioGRID) [PMID 35831314]; AGL (BioGRID) [PMID 31253590]; ALB (BioGRID) [PMID 31253590]; ALYREF (BioGRID) [PMID 31253590]; APEX1 (BioGRID) [PMID 22863883]; APOBEC3C (BioGRID) [PMID 34518685]; APOBEC3F (BioGRID) [PMID 31253590]; APOBEC3G (BioGRID) [PMID 31253590, 34518685]; ARAP1 (IntAct/BioGRID/HPRD) [PMID 16169070]; ARL6IP4 (BioGRID) [PMID 31253590]; ASB3 (BioGRID) [PMID 31253590]; ASB6 (BioGRID) [PMID 31253590, 33961781]; ASB9 (IntAct/BioGRID) [PMID 26186194, 28514442, 33961781]; ATF1 (BioGRID) [PMID 31253590]; BAG4 (BioGRID) [PMID 31253590]; BMX (IntAct/BioGRID) [PMID 28514442, 33961781]; BRD4 (BioGRID) [PMID 32416067]; BRIX1 (BioGRID) [PMID 31253590]; BUB1 (IntAct/BioGRID/HPRD) [PMID 16189514, 31515488, 32296183]; C1QBP (BioGRID) [PMID 31253590]; CBFB (BioGRID) [PMID 31253590]; CBR3 (IntAct/BioGRID/HPRD) [PMID 16169070]; CCDC33 (IntAct/BioGRID) [PMID 21516116, 25416956]; CDKN1A (BioGRID) [PMID 35732617].
ARIH2 interacts with CEP126 (IntAct/BioGRID/HPRD) [PMID 16169070]; CFTR (IntAct) [PMID 36012204]; CIRBP (BioGRID) [PMID 31253590]; CKB (BioGRID) [PMID 31253590, 34518685]; CLTA (BioGRID) [PMID 31253590]; CLTC (BioGRID) [PMID 31253590]; CPSF6 (BioGRID) [PMID 31253590]; CRX (IntAct/BioGRID) [PMID 32296183]; CUL3 (BioGRID) [PMID 35563538]; CUL5 (IntAct/BioGRID) [PMID 24076655, 30587576, 31253590, 33961781, 35831314]; DAZAP1 (BioGRID) [PMID 31253590]; DCD (BioGRID) [PMID 31253590]; DCUN1D1 (BioGRID) [PMID 30587576]; DDB1 (BioGRID) [PMID 31253590]; DDX17 (BioGRID) [PMID 31253590]; DDX21 (BioGRID) [PMID 31253590]; DDX3X (BioGRID) [PMID 31253590]; DHX15 (BioGRID) [PMID 31253590]; DHX9 (BioGRID) [PMID 31253590]; DISC1 (IntAct/BioGRID) [PMID 17043677, 31413325]; DLST (IntAct/BioGRID/HPRD) [PMID 16169070]; DNAJC10 (BioGRID) [PMID 31253590]; DR1 (BioGRID) [PMID 35831314]; DSCAM (IntAct) [PMID 35914814]; DYNC1I2 (BioGRID) [PMID 31253590].
ARIH2 interacts with EEF1A1 (IntAct/BioGRID/HPRD) [PMID 16169070]; EEF1B2 (BioGRID) [PMID 31253590]; EEF1G (IntAct/BioGRID/HPRD) [PMID 16169070]; EEF2 (BioGRID) [PMID 31253590]; EHD1 (BioGRID) [PMID 22863883]; EIF4E2 (BioGRID) [PMID 35716664]; ELOB (IntAct/BioGRID) [PMID 24076655, 31253590, 35831314]; ELOC (IntAct/BioGRID) [PMID 24076655, 31253590]; EML4 (IntAct/BioGRID/HPRD) [PMID 16169070]; ENSA (IntAct/BioGRID/HPRD) [PMID 16169070]; EWSR1 (BioGRID) [PMID 31253590]; EXOSC6 (BioGRID) [PMID 31253590]; EXOSC7 (BioGRID) [PMID 31253590]; EXOSC9 (BioGRID) [PMID 31253590]; FUS (BioGRID) [PMID 31253590]; GFI1 (BioGRID) [PMID 17646546]; GLUL (BioGRID) [PMID 31253590]; GRWD1 (BioGRID) [PMID 31253590]; H1-10 (BioGRID) [PMID 31253590]; H1-4 (BioGRID) [PMID 31253590]; H2BC12 (BioGRID) [PMID 31253590]; H4C1 (BioGRID) [PMID 31253590]; H4C11 (BioGRID) [PMID 31253590]; H4C12 (BioGRID) [PMID 31253590]; H4C13 (BioGRID) [PMID 31253590].
ARIH2 interacts with H4C14 (BioGRID) [PMID 31253590]; H4C15 (BioGRID) [PMID 31253590]; H4C16 (BioGRID) [PMID 31253590]; H4C2 (BioGRID) [PMID 31253590]; H4C3 (BioGRID) [PMID 31253590]; H4C4 (BioGRID) [PMID 31253590]; H4C5 (BioGRID) [PMID 31253590]; H4C6 (BioGRID) [PMID 31253590]; H4C8 (BioGRID) [PMID 31253590]; H4C9 (BioGRID) [PMID 31253590]; HK2 (BioGRID) [PMID 22863883]; HNRNPA1 (BioGRID) [PMID 31253590]; HNRNPA2B1 (BioGRID) [PMID 31253590]; HNRNPA3 (BioGRID) [PMID 31253590]; HNRNPAB (BioGRID) [PMID 31253590]; HNRNPCL1 (BioGRID) [PMID 31253590]; HNRNPD (BioGRID) [PMID 31253590]; HNRNPDL (BioGRID) [PMID 31253590]; HNRNPF (BioGRID) [PMID 31253590]; HNRNPH1 (BioGRID) [PMID 31253590]; HNRNPK (BioGRID) [PMID 31253590]; HNRNPM (BioGRID) [PMID 31253590]; HNRNPR (BioGRID) [PMID 31253590]; HNRNPU (BioGRID) [PMID 31253590]; HNRNPUL1 (BioGRID) [PMID 31253590].
ARIH2 interacts with HSPA1A (BioGRID) [PMID 31253590]; HSPA1B (BioGRID) [PMID 31253590]; HSPA1L (BioGRID) [PMID 31253590]; HSPA5 (BioGRID) [PMID 31253590]; HSPA7 (BioGRID) [PMID 31253590]; HSPA8 (BioGRID) [PMID 31253590]; HSPA9 (BioGRID) [PMID 31253590]; IL4R (IntAct/BioGRID/HPRD) [PMID 16169070]; ILF2 (BioGRID) [PMID 31253590]; ILF3 (BioGRID) [PMID 31253590]; KAT5 (IntAct/BioGRID/HPRD) [PMID 16169070]; KCNQ2 (IntAct/BioGRID/HPRD) [PMID 16169070]; KRT1 (BioGRID) [PMID 31253590]; KRT10 (BioGRID) [PMID 31253590]; KRT14 (BioGRID) [PMID 31253590]; KRT2 (BioGRID) [PMID 31253590]; KRT72 (BioGRID) [PMID 31253590]; KRT8 (BioGRID) [PMID 31253590]; KRT9 (BioGRID) [PMID 31253590]; LGALS3BP (BioGRID) [PMID 31253590]; LRRK2 (IntAct) [PMID 31046837]; LUC7L (BioGRID) [PMID 31253590]; LUC7L2 (BioGRID) [PMID 31253590]; MDM2 (IntAct/BioGRID) [PMID 22819825, 22940738]; MEOX2 (BioGRID) [PMID 32296183].
ARIH2 interacts with NCL (BioGRID) [PMID 31253590]; NEDD8 (BioGRID) [PMID 24076655, 30587576]; NKRF (BioGRID) [PMID 31253590]; NLRP3 (BioGRID) [PMID 29021376]; NOP2 (BioGRID) [PMID 31253590]; NOTCH1 (IntAct/BioGRID) [PMID 23022380]; NPM1 (BioGRID) [PMID 31253590]; NSUN2 (BioGRID) [PMID 31253590]; NTRK1 (BioGRID) [PMID 25921289]; NUBP1 (BioGRID) [PMID 22863883]; NUDT1 (BioGRID) [PMID 31253590]; OGFR (BioGRID) [PMID 31253590]; OGT (BioGRID) [PMID 32994395]; PABPC1 (BioGRID) [PMID 31253590]; PABPN1 (BioGRID) [PMID 24486325, 31253590]; PACSIN2 (BioGRID) [PMID 35831314]; PAPSS2 (BioGRID) [PMID 22863883]; PARK7 (BioGRID) [PMID 31253590]; PARP6 (BioGRID) [PMID 22863883]; PAX6 (IntAct/BioGRID) [PMID 32296183]; PCMTD2 (BioGRID) [PMID 31253590]; PDLIM1 (BioGRID) [PMID 22863883]; PHF7 (IntAct/BioGRID) [PMID 22493164]; PLEKHA4 (BioGRID) [PMID 31091453]; PLOD1 (BioGRID) [PMID 31253590].
ARIH2 interacts with PML (BioGRID) [PMID 22037423]; POLR2E (BioGRID) [PMID 31253590]; PPP2R1A (IntAct/BioGRID/HPRD) [PMID 16169070]; PRDX1 (BioGRID) [PMID 31253590]; PRDX3 (BioGRID) [PMID 31253590]; PRKN (BioGRID) [PMID 35509820]; PRMT5 (BioGRID) [PMID 31253590]; PTN (IntAct/BioGRID/HPRD) [PMID 16169070]; PURA (BioGRID) [PMID 31253590]; PWP1 (BioGRID) [PMID 31253590]; PYCARD (BioGRID) [PMID 29021376]; QPCT (BioGRID) [PMID 31253590]; RAB40A (BioGRID) [PMID 26186194, 33961781]; RAB40B (BioGRID) [PMID 33961781]; RAB40C (BioGRID) [PMID 33961781]; RARA (BioGRID) [PMID 31253590]; RBBP4 (BioGRID) [PMID 31253590]; RBM39 (BioGRID) [PMID 31253590]; RBMXL2 (BioGRID) [PMID 31253590]; RBX1 (BioGRID) [PMID 35831314]; RCN2 (BioGRID) [PMID 31253590]; RECQL4 (BioGRID) [PMID 29229926]; REL (IntAct/BioGRID) [PMID 25416956]; RHEB (IntAct/BioGRID) [PMID 21988832]; RIPK3 (HPRD) [PMID 16169070].
ARIH2 interacts with RNF7 (BioGRID) [PMID 34518685, 35831314]; RPL10 (BioGRID) [PMID 31253590]; RPL10A (BioGRID) [PMID 31253590]; RPL11 (BioGRID) [PMID 31253590]; RPL12 (BioGRID) [PMID 31253590]; RPL13 (BioGRID) [PMID 31253590]; RPL13A (BioGRID) [PMID 31253590]; RPL14 (BioGRID) [PMID 31253590]; RPL15 (BioGRID) [PMID 31253590]; RPL17 (BioGRID) [PMID 31253590]; RPL18 (BioGRID) [PMID 31253590]; RPL19 (BioGRID) [PMID 31253590]; RPL21 (BioGRID) [PMID 31253590]; RPL22 (BioGRID) [PMID 31253590]; RPL23 (BioGRID) [PMID 31253590]; RPL23A (BioGRID) [PMID 31253590]; RPL24 (BioGRID) [PMID 31253590]; RPL26 (BioGRID) [PMID 31253590]; RPL27 (BioGRID) [PMID 31253590]; RPL27A (BioGRID) [PMID 31253590]; RPL3 (BioGRID) [PMID 31253590]; RPL30 (BioGRID) [PMID 31253590]; RPL35A (BioGRID) [PMID 31253590]; RPL36 (BioGRID) [PMID 31253590]; RPL4 (BioGRID) [PMID 31253590].
ARIH2 interacts with RPL5 (BioGRID) [PMID 31253590]; RPL6 (BioGRID) [PMID 31253590]; RPL7 (BioGRID) [PMID 31253590]; RPL7A (BioGRID) [PMID 31253590]; RPL8 (IntAct/BioGRID/HPRD) [PMID 16169070, 31253590]; RPL9 (BioGRID) [PMID 31253590]; RPL9P7 (BioGRID) [PMID 31253590]; RPL9P8 (BioGRID) [PMID 31253590]; RPLP0 (BioGRID) [PMID 31253590]; RPLP1 (BioGRID) [PMID 31253590]; RPLP2 (BioGRID) [PMID 31253590]; RPS10 (BioGRID) [PMID 31253590]; RPS13 (BioGRID) [PMID 31253590]; RPS14 (BioGRID) [PMID 31253590]; RPS15A (BioGRID) [PMID 31253590]; RPS16 (BioGRID) [PMID 31253590]; RPS17 (BioGRID) [PMID 31253590]; RPS18 (BioGRID) [PMID 31253590]; RPS19 (BioGRID) [PMID 31253590]; RPS2 (BioGRID) [PMID 31253590]; RPS20 (BioGRID) [PMID 31253590]; RPS21 (BioGRID) [PMID 31253590]; RPS23 (BioGRID) [PMID 31253590]; RPS24 (BioGRID) [PMID 31253590]; RPS25 (BioGRID) [PMID 31253590].
ARIH2 interacts with RPS26 (BioGRID) [PMID 31253590]; RPS28 (BioGRID) [PMID 31253590]; RPS3 (BioGRID) [PMID 31253590]; RPS3A (BioGRID) [PMID 31253590]; RPS4X (BioGRID) [PMID 31253590]; RPS6 (BioGRID) [PMID 31253590]; RPS8 (BioGRID) [PMID 31253590]; RPSA (BioGRID) [PMID 31253590]; RTCB (BioGRID) [PMID 31253590]; RTRAF (BioGRID) [PMID 31253590]; SART3 (BioGRID) [PMID 31253590]; SCAMP2 (IntAct/BioGRID/HPRD) [PMID 16169070]; SERBP1 (BioGRID) [PMID 31253590]; SF3B3 (BioGRID) [PMID 31253590]; SGCE (IntAct/BioGRID/HPRD) [PMID 16169070]; SLC1A6 (IntAct/BioGRID/HPRD) [PMID 16169070]; SMAD3 (HPRD) [PMID 15231748]; SMARCA4 (BioGRID) [PMID 31253590]; SNRNP70 (BioGRID) [PMID 31253590]; SNRPA (BioGRID) [PMID 31253590]; SNRPB (BioGRID) [PMID 31253590]; SNRPC (BioGRID) [PMID 31253590]; SNRPD1 (BioGRID) [PMID 31253590]; SNRPD2 (BioGRID) [PMID 31253590]; SNRPD3 (BioGRID) [PMID 31253590].
ARIH2 interacts with SNRPE (BioGRID) [PMID 31253590]; SNRPG (BioGRID) [PMID 31253590]; SOCS6 (IntAct/BioGRID) [PMID 26186194, 28514442, 33961781]; SPG11 (IntAct); SPSB2 (BioGRID) [PMID 33961781]; SPSB4 (BioGRID) [PMID 33961781]; SRSF1 (BioGRID) [PMID 31253590]; SRSF2 (BioGRID) [PMID 31253590]; SRSF3 (BioGRID) [PMID 31253590]; SRSF5 (BioGRID) [PMID 31253590]; SSB (BioGRID) [PMID 31253590]; STAU1 (BioGRID) [PMID 31253590]; SYNCRIP (BioGRID) [PMID 31253590]; TAF15 (BioGRID) [PMID 31253590]; TCEANC2 (BioGRID) [PMID 33961781]; TFG (BioGRID) [PMID 31253590]; TFIP11 (BioGRID) [PMID 35831314]; TIA1 (BioGRID) [PMID 31253590]; TNRC6A (BioGRID) [PMID 31253590]; TNRC6B (BioGRID) [PMID 31253590]; TNRC6C (BioGRID) [PMID 31253590]; TP53 (IntAct/BioGRID/HPRD) [PMID 16169070, 22819825]; TRA2B (BioGRID) [PMID 31253590]; TRAP1 (BioGRID) [PMID 31253590]; TRIM21 (BioGRID) [PMID 31253590].
ARIH2 interacts with TRIM27 (IntAct/BioGRID) [PMID 22493164]; TRIM28 (BioGRID) [PMID 29955894, 31253590]; TRIM67 (BioGRID) [PMID 36215168]; TUBA1B (BioGRID) [PMID 31253590]; TUBB (BioGRID) [PMID 31253590]; TUBB4B (BioGRID) [PMID 31253590]; TULP3 (IntAct/BioGRID) [PMID 28514442, 33187986, 33961781]; TWF2 (BioGRID) [PMID 22863883]; U2AF2 (BioGRID) [PMID 31253590]; UBB (BioGRID) [PMID 31253590]; UBC (IntAct/BioGRID) [PMID 19340006, 27107014, 30587576]; UBE2D1 (IntAct/BioGRID) [PMID 19549727, 27312108]; UBE2D2 (IntAct/BioGRID) [PMID 19549727]; UBE2D3 (IntAct/BioGRID) [PMID 19549727]; UBE2D4 (IntAct/BioGRID) [PMID 19549727]; UBE2E1 (IntAct/BioGRID) [PMID 19549727]; UBE2E2 (IntAct/BioGRID) [PMID 19549727]; UBE2E3 (IntAct/BioGRID) [PMID 19549727]; UBE2L3 (BIND/IntAct/BioGRID/HPRD) [PMID 12234920, 15545318, 16118314, 16169070, 19340006, 19549727 and 10 more]; UBE2L6 (IntAct/BioGRID) [PMID 19549727, 22037423, 25416956, 31515488, 32296183, 33961781]; UBE2N (BioGRID) [PMID 19340006]; UBE2R2 (IntAct/BioGRID) [PMID 19549727]; UBE2T (IntAct/BioGRID) [PMID 19549727]; UBE2V1 (IntAct/BioGRID) [PMID 19549727]; UGP2 (IntAct/BioGRID/HPRD) [PMID 16189514, 25416956, 32296183].
ARIH2 interacts with USP2-AS1 (BioGRID) [PMID 36359803]; UTP14A (IntAct/BioGRID/HPRD) [PMID 16169070]; VCP (BioGRID) [PMID 23383273]; WDR91 (IntAct/BioGRID) [PMID 16169070]; WSB1 (BioGRID) [PMID 31253590]; WSB2 (IntAct/BioGRID) [PMID 28514442]; WWOX (BioGRID) [PMID 30619736]; XPA (BioGRID) [PMID 31253590]; XRN2 (BioGRID) [PMID 31253590]; YBX1 (BioGRID) [PMID 31253590]; YBX3 (BioGRID) [PMID 31253590]; ZFP41 (BioGRID) [PMID 26186194]; ZRANB1 (BioGRID) [PMID 35944360].